Phenotype: Shoulder dislocation
Species: Homo sapiens
Database: Human Phenotype Ontology gene annotations
Description: A displacement or misalignment of the humerus with respect to the other bones of the should joint. Note that a subluxation is a partial dislocation.
Identifier: HP:0003834
Parent terms: is a Abnormal shoulder morphology; is a Upper extremity joint dislocation
Child terms with annotated genes: Recurrent shoulder dislocation (2)

Genes with this phenotype in their diseases (17):
- AEBP1 (AE binding protein 1): Ehlers-Danlos syndrome, classic-like, 2 (OMIM:618000, 2/3); Classical-like Ehlers-Danlos syndrome type 2 (ORPHA:536532, occasional)
- ARF1 (ARF GTPase 1): Periventricular nodular heterotopia (ORPHA:98892, occasional)
- ARFGEF2 (ARF guanine nucleotide exchange factor 2): Periventricular nodular heterotopia (ORPHA:98892, occasional)
- B3GAT3 (beta-1,3-glucuronyltransferase 3): Larsen-like syndrome, B3GAT3 type (OMIM:245600, occasional)
- CHST3 (carbohydrate sulfotransferase 3): Larsen-like syndrome, B3GAT3 type (OMIM:245600, occasional); spondyloepiphyseal dysplasia with congenital joint dislocations (OMIM:143095)
- COL1A1 (collagen type I alpha 1 chain): Classical Ehlers-Danlos syndrome (ORPHA:287, occasional)
- COL5A1 (collagen type V alpha 1 chain): Classical Ehlers-Danlos syndrome (ORPHA:287, occasional)
- COL5A2 (collagen type V alpha 2 chain): Classical Ehlers-Danlos syndrome (ORPHA:287, occasional)
- ERMARD (ER membrane associated RNA degradation): Periventricular nodular heterotopia (ORPHA:98892, occasional)
- FAAP100 (FA core complex associated protein 100): Fanconi anemia complementation group X (OMIM:621258, 1/3)
- FLNA (filamin A): Periventricular nodular heterotopia (ORPHA:98892, occasional)
- MAP1B (microtubule associated protein 1B): Periventricular nodular heterotopia (ORPHA:98892, occasional)
- NEDD4L (NEDD4 like E3 ubiquitin protein ligase): Periventricular nodular heterotopia (ORPHA:98892, occasional)
- NGLY1 (N-glycanase 1): Alacrimia-choreoathetosis-liver dysfunction syndrome (ORPHA:404454, occasional)
- SALL4 (spalt like transcription factor 4): Duane-radial ray syndrome (OMIM:607323, 5/5)
- TBX5 (T-box transcription factor 5): Holt-Oram syndrome (OMIM:142900, 1/1)
- TMTC3 (transmembrane O-mannosyltransferase targeting cadherins 3): Periventricular nodular heterotopia (ORPHA:98892, occasional)

Further genes annotated to more specific terms (2):
- LMNA (lamin A/C)
- COL1A2 (collagen type I alpha 2 chain)
